Organism: Mus musculus
Source: TFLink, small- and large-scale evidence

Targets (3057):
Cybrd1 Cnot6l Dusp15 Tmem229b Map3k10 Ank1 Cdk14 Ccnjl Pgr Cd200 Slc16a12 Kcnb1 Fgf11 Bend7 P4ha3 Grk3 Penk Gdpd5 Catsperz Ugp2 Abcb4 Fgfr1 Ptprm Smad9 Pbx4
Fbln7 Trim36 Hoxa3 Ankrd28 Rbp4 Fa2h Psmb9 Ptprd Nlrx1 Ppfia2 Spdya Il15ra Myt1l Sqor Upp2 Vash1 Plekhm2 Sertm1 Gm10718 App Kcng1 Lif Hmcn1 Ankrd63 E030030I06Rik
Nt5c1a Ptprb Ntrk2 Esyt3 Cldn10 Stap2 Ccno Ca7 Mroh5 Dcdc2a Clgn Csgalnact1 Sox18 Fgf12 Dapk2 Rnf227 Foxa1 Gm3667 Lrrc59 Fezf1 Taf7l Tlx3 Eya2 Grip1 Kirrel3
Dock10 Fchsd1 Sgk1 Zfp804b Sdc3 Arl8a Atcay Fhl2 Ptprt Rps6ka4 Bahd1 Pax2 Grid2ip Meis2 Nkain1 Far2 Mapre2 Zeb1 Galnt11 Npdc1 Efcab9 Acot7 Erbin Gxylt2 Slc7a6
Rnf157 Nkx1-2 Vstm2a Gas2 Mcoln2 A930033H14Rik Bbx C1galt1 Prr23a3 Lrrc37 Dnajb12 Il1rapl2 Fgf18 Arhgef7 Lztr1 Antxr2 St3gal6 Cacna1e Hic1 Ccdc92b Fmn1 Adgrl3 Pik3r5 Cit Skor2
Atp2a3 Gata3 Tesk1 Akap13 Arhgef26 Nrk Sdk2 Ret Jdp2 Prom2 Disc1 Olfm1 Hhipl1 Yes1 Rab32 Mbnl1 Lamc2 Scara3 Ripply3 Klhdc2 Slc9d1 Il10rb Sall3 Slc18a2 Unc5d
Kcnk9 Il6ra Samd13 Hand2 Ggnbp2 Arid3c Ebf3 Adamts3 Vwc2 Prdm6 Gpat3 Slc68a2 Yjefn3 Exd1 Dmrt2 Mta3 Lad1 Fev Rora Hcn2 Shh Sorcs3 Fscn1 Pou4f3 Dlx2
Lims2 Adra1b Snta1 Pthlh Pdzrn3 Kcnh7 Ttll8 Npas4 Slc30a1 Pex7 Cyp24a1 Cbx2 Heyl Nckap5 Acvr1c Gabrg3 Grm2 Mboat2 Reps1 Gpr85 Dpf1 Hoxb9 Wdr12 Ihh Stat5b
Prickle2 Gpr149 Gnaz Arhgap24 Taf11 Slc47a2 Sh3gl2 Mtus2 Maf Dio3 Izumo1 Elfn2 Ddr1 Nop14 Sbspon Cacnb2 Rap1gds1 Clic5 Ctsh Grm3 Rfx8 Prdm16 Cdh7 Ecel1 Lhfpl6
Anxa2r2 Gdf10 Cers6 Slc24a2 B4galnt1 Stk3 Map3k21 Ndst3 Dtnb Cacna1g Pecr Cacna2d3 Ankrd29 Igfbp7 Tmem200b Cmpk1 Pxdc1 Ptpra Fam107b Naa30 Tdrkh Gstk1 Hmcn2 Tnik Fat4
Jag2 Tnfaip3 Prdm11 Lhfpl4 Tacc1 Meis1 Ppm1m Ngf Gcgr Dennd11 Tmtc1 Aff2 Hoxd8 Adss1 Ube2e1 Zbtb47 Wnt4 Kif13a Kcnh3 Atf3 Adam15 Tmem271rt Klc2 Pou3f3 Gsap
Faah Col2a1 Ntm Frmd4b Ppp1r16b Gm28051 Zbtb16 Ctdspl Slc11a2 Sphk1 Cartpt Rasgrp1 Scn5a Tm9sf2 Il17re Gdnf Rpp25 Dhcr7 Ulk2 Lbx1 Scn4b Zbtb7b Eepd1 Rab40b Cidea
Mal2 Nt5m Atp12a Gal Stk10 Marveld2 Henmt1 Msh5 Zfp804a Hecw2 Ifih1 Carm1 Dusp26 Tnfrsf1b Asphd2 Man1c1 Cpsf3 Nexn Lrtm2 Dnai1 Pde10a Tgm2 Gpr135 Mpped2 Fam171a1
Pomt1 Paqr4 Slc30a3 Pdlim4 Brd1 Fam53b Banf1 Ablim1 Nemp1 Lrfn1 Gsc2 Slfn5 Asic4 Nefl Gdf7 Gsx1 Atp2b3 Kcnk10 Thrb Cplx2 Vash2 Dlx5 Atg4c Cacna2d2 Ccdc69
Igsf3 Galnt16 Plec Plcg2 Slc10a4 Amigo2 Echdc2 Mmp16 Amigo1 Tmem169 Rprml Rhpn1 Repin1 Podxl2 Tspan9 Rhbdl3 Gabra1 Vav3 Tulp4 Zfp516 Smoc2 Scrt1 Afg3l1 Zbtb7c Zfp365
Ano7 Unc79 Nsun2 Csmd2 Itga11 Rab11fip3 Ripk3 Cilk1 Efcc1 Tesc Sema4c Pvalb Usp18 P4ha2 Klhl22 Shc4 Lgi2 3110070M22Rik Edn3 Oxt Dusp16 Mrpl21 Olfm3 Neu2 Inpp4a
Ndn Pcdhga8 Cd34 Amph Irx2 Coch Glis1 Hoxa10 Htr1f Cryba2 Inpp4b Grik2 Coil Pard3b Mixl1 Smoc1 Snai1 Entrep3 Nfib Gpr153 Gpm6b Nebl Cracdl Samd5 Rab12
Vat1l Rims4 Nrxn2 Cabp7 Psmb8 Stox1 Ca2 Tmem117 Kitl Amer2 Tnfaip2 Mef2a Rnf217 Plk3 Ntsr1 Thsd4 Chd3 Sntg1 Fam114a1 Oxct2a Fgf3 Gabra2 Fam124a Pkp1 Zeb2
Cfap300 Rnf19b Zcchc8 Tubb3 Unc5c Crabp1 Lamp5 Eml1 Xkr4 Litaf Nppc Mast3 Dyrk2 Mafb Bag2 Slc7a4 Ppargc1b Tnip2 Hhat Pphln1 Cd83 Snx7 Osbp2 Zfp521 Donson
Itpr2 Hoxa5 Abcc8 Nxph4 Chst2 Gpr101 Hoxd9 Lmx1a Spata3 Cldn23 Tspan5 Cysrt1 Bicc1 Flt3 Gramd1b Nr5a2 Kl Gpr88 Hoxb7 Gng12 Lingo1 Ccdc149 Fam78b Nsg1 Zbtb42
Ube2e2 Gse1 Llgl1 Tmcc3 Ncmap Efemp2 Wnt2b D630044L22Rik Drd2 Arhgdig Gnas Prkcq Eef1akmt4 Sfi1 Shc3 Ddx25 Ereg Drd1 Elavl2 Adamts8 Akr1a1 Ddah1 Calcr Galnt6 Bsn
Bmp2 4930408O17Rik Rfxap Sgcd Perp Trim2 Myb Prelid3a Hrh3 Cyp4v3 Rusc2 Cpeb1 Meiob Rab3il1 Bmp8b Slc32a1 Pax9 Rbms1 Uhrf2 Tnfaip8l3 Prdm13 Ptgr3 Nrn1 Hycc1 Lin7b
Kcp Chpt1 Galnt10 Lsm14b Apbb1 Gnaq Luzp2 Mmd2 Tcf12 Nagpa Chga 9130213A22Rik Rax Tradd Rtn4r St7 Lin7a Mtco2 Lyzl4 Bcap29 Hs3st2 Ank2 Pm20d2 Shisa9 Hs3st1
Sfrp2 Notum Wtip Ankrd44 Npw Panx2 Gm9949 Gm13889 Unkl Atp10a Dscam Prima1 Cdc42ep1 Uba6 Clip1 Agpat3 Wdr86 Mogat1 Ccdc158 Slc34a2 Epha8 Inafm2 Fbn2 Ptger4 Arv1
Thbs4 Uncx Rnf208 Gm10447 Itgb4 Bhmt2 Alox5ap Flnc Raly Zfp536 Phactr2 Rimkla Jakmip3 Hs3st4 Rtn1 Pard3 H2-Q7 Slc60a1 Arrb1 Foxl3 Baz1a Pgap4 Csde1 Slc41a2 Col13a1
Fkbp1a Slc6a4 Npr2 Dkk2 Gypc Shox2 Fbxl18 Kremen1 Has3 Slc6a2 Rxrg Gm10715 Cthrc1 Map3k20 Klhl2 Gpr45 Iqank1 Ppp1r3d Mark1 Tdrd7 Sh3rf3 Zfp933 Nav2 Hoxc11 Gm15217
Slc22a15 Mast1 Rasl11a Entrep1 Nsun7 Mier3 Slc8a3 Sntb1 Prkar1b Grin2b Tmem80 Npffr1 Paqr9 Nr4a2 Fam167a Susd4 Pnmt Parp12 Ptprn2 Col8a2 Ly6h Gpr139 Six2 Asz1 P3h4
Dync1i1 Ttc9 Ninj1 Rnaseh2c Rapgef2 Dchs1 Map3k15 Phactr3 Tbc1d9 Dlk2 Papolb Prcd Trpc3 Gm10837 Rasl2-9 Trim44 Nkd2 Gnal Slc25a31 Smpd2 Trmt9b Steap4 Plaat5 Neurog1 Prss47
Them7 Bnc2 Ankle2 Coa8 Spata33 Fxyd7 Fam133b Layn Itga3 Kcnk12 B4galt4 Chst3 Tenm1 Nt5e Chst5 Prox1 Agl Megf9 Pllp Scin Ece2 Fam184a Smc1b Pmepa1 Cnih2
Gpr156 Ltbr Khdrbs2 Foxi1 Gm10190 Misp3 Neurod1 Pianp Acot11 Elavl4 Epb41l2 Gm10775 Lipg Ahctf1 Lamc3 Hoxb3 Susd5 Nhsl2 Tpm4 Zfp629 Ets1 Chp1 Gsc Pde8b Ptpn11
Raver2 Drgx Rap1gap Dnaja4 Ribc2 Cpap Rasd2 Gata4 Gata2 Rai2 Chrna3 Nfia Bap1 Gpr158 Gm10800 Prkcb Zmynd15 Sp3 Cnksr2 E130114P18Rik Hoxb5 Aqp5 Erfe Epha10 Mrpl53
Ovol2 Neurod2 Zic4 Grip2 Polg Abca4 Pld5 Nr2f1 Ppp2r2b Tlcd3a Kcnq3 Vsir Kcnh1 Prm2 Tmem150c Grin2c Arhgef28 Prok2 Sh3bp5 Doc2a Mapk4 Slc16a3 Eno2 Golim4 Dpp6
Corin Cttnbp2 Aff1 Kcnk2 Pdgfra Hoxc5 Oxtr Ovol1 Camk2n2 Icam5 Arfgef1 Fign Nes Nfic Dgki Hmgn3 Tmem200c Pld2 Samd11 Vim Bend6 Sec31a Tmod1 Adamts20 Ptchd1as
Ntng2 Krt87 Tbx21 Sncb Septin8 Sox1 Heg1 Greb1 Scn1b Aars2 Pfdn4 Nrp2 Ptpn5 Robo3 Cacna1a Ca11 Sv2c Pax6 Six6 Atp8b1 Ccdc92 Gfra1 Elac1 Nxph1 Arg2
Pfkfb3 Sdc1 Fam181b Ptf1a Afap1l2 Ttc39a Rspo1 Mfhas1 Nfatc2ip Vgll3 Lpar1 Gria2 Ahdc1 Hoxa2 Adgra1 Plpp4 Kcnb2 Prdm8 Fzd8 Tec Fhod1 Mlf1 Dram1 Grp Hhex
Prkcd Dclk2 Dhx32 Ntng1 Dnm1 Emid1 Dmbx1 Podxl Pax1 Fahd1 Sox9 Phf13 Sgce Klhl23 Chst8 Dusp10 Sri Spock3 Lhx2 Nfil3 Lrat Phldb1 N4bp2l1 Polk Ddx43
Mipep Mylk Niban3 Unc80 Apbb1ip Tifa Galr2 Vstm2b Cys1 Fzd6 Deup1 Cgas Zfp287 Slc16a2 Msi1 Lypd1 Apoh Sertad4 Tmem215 Sp6 Pus3 Cntnap1 Plod3 Sorbs2 Gulp1
Aif1l Rere Matcap1 Pmp22 Rem1 Prss23 Vegfa Brpf3 Ednrb Htra3 Nr2e1 Ptprj Pax7 Tmf1 Stk17b Hs3st6 Map3k5 Fbxo10 Rhoj Spryd3 Rapgefl1 Apc2 Batf3 Megf10 Mdga1
Dok7 Cul3 Inka2 Optn Mbp Phf7 Fbxl3 Zfp697 Mettl24 Kcnq4 Lepr Zfyve9 Mapk8ip2 Lgi3 Rabep2 Rheb Twist1 Mef2c Chrna4 Kalrn Ecpas Enox1 Hoxb4 Vsig10 Slc66a1
Dlx4 Fam89a Arih1 Tshr Plekho1 Pde5a Drd5 Celsr2 Nbl1 Dock7 Crtc3 Nrros Fgfr2 Qrfprl Loxl4 Tacr1 Slc22a21 Arl2bp Washc1 Fam131a Plxna4 Nog D630045J12Rik Kcnq5 Ptchd1
Ccbe1 Ncam2 Osr2 Lhfpl2 Adrb1 Cul9 Ssh2 Myo5a Igf2 Rbm15b Chrm3 Plekhh2 Zbtb39 Lurap1 Cntn5 Osbpl6 Cyp46a1 Sypl2 Tfap2c Mansc1 Lbh Kars1 Kcng2 Foxb2 Bmp6
Sack1f Rufy4 Gkap1 Ascl1 Plk2 Spmip7 Plcb1 Pik3ap1 Ror2 Arhgap26 Bin1 Krt16 P3h3 Igf1r Rab15 C1ql2 Meiosin Igsf8 Neurl1b 9030612E09Rik Elapor1 Comp Dmrt3 Cwh43 Chd5
Wnt11 Chpf Atp2c2 Col8a1 Myo6 Kcne3 Cpne2 Eogt Cpz Fez1 Vstm4 Ghr Ndrg4 Foxf1 St8sia5 Rtkn Onecut1 Elf2 Nkx2-2 Gsdme Acad10 Pgm5 Cibar1 Cpeb3 Lhx8
Elavl3 Vhl Rab3b Nell2 Pou6f1 Cftr Zfp641 H2-Q10 Slc35g1 Stau1 Meioc Iglon5 Cdk5r2 Nol4 Apba1 Plxna2 Eps15 Lrp2 Copz2 Slc6a7 Tmem25 Npepl1 Gm21981 Pogk Inpp1
Zfp422 Met Flywch2 B3galnt2 Slc25a48 Eva1c Tap1 Casp7 Ppic Phlda3 Rasal3 Slc1a6 Mall Pxn Gpc1 Polr2b Vdr Rftn1 Akt1 Kcnip4 Kcnq1 Cyp2u1 Slc6a17 Stau2 Chd1l
Ap2a2 Elfn1 Ltbp1 Adcy3 Epha5 Galnt13 Tbx18 Vax2 Larp1b Tmeff2 Atoh8 Icmt Evi5l Rdh10 Cntnap2 Lratd1 Septin3 Shisa4 Ccr9 Rassf3 Neurog3 Chst1 Irx6 Rspo4 Usp25
Bcl11b Wnk4 Tbc1d9b Mgat5b Meox2 Kiaa0100 Npy1r Mpped1 Osr1 Gab2 Otx1 Nsd2 Erbb4 Ascl2 Egr4 Rbm46 Vopp1 Ebf4 Szt2 Nbea Sncaip Acot6 Col16a1 Arl1 Plekha2
Kif3a Dab2 Shisa7 Ptch1 Gal3st1 Rbm43 Slc35g2 Adamts18 BC034090 Slc43a3 Iqsec1 Rapgef3 Ramp1 Ubr3 Kif26b Dgkg Col7a1 Acss1 Onecut3 Grm7 Hspa4l Oxct2b Scn8a Tor3a Micu2
Kif1a Uggt2 Pde4dip H2-K1 Basp1 Phox2a 1600014C23Rik Adgra3 Chrdl2 Dpm1 Lig4 Trpc4ap Fam13c Fbxl20 Isl1 Trpm2 Peak1 Hlx Otp Sox5 Atp8a2 Zfp423 Caskin1 Mmp24 Klhl35
Prkd2 Rgs2 Npr3 Commd3 Ptpro Cpne8 Arhgap22 Stat5a Lrrc7 Pxylp1 Marchf1 Strc Slc30a2 Pou4f1 Trnp1 Lrfn3 Parva Pcsk6 Grm8 Auts2 Shisa8 Celf6 Usp43 Mb21d2 Kcnj6
Carinh Rasal2 Prss16 Rnf43 Psd4 Dpysl3 Adgrb2 Dnah2 Syt12 Frmd6 Eps8 Sgip1 Hfm1 Unc45b Actrt3 Eif4g1 B3gat1 Gfra2 Rimklb Gm266 Insyn1 Lrfn5 Tmc7 Kcnh2 Slc16a11
Atp7b Brinp1 Ctnnbip1 Fam217b Abr Tac1 Kndc1 Fst Parm1 Brd9 Camkk1 Fam222a Kansl3 Stard10 Epm2aip1 Wnt9a Chn2 Mfap3l Ets2 Nab2 Cdc42ep3 Tmbim4 Trim41 Tmem175 Rtn4rl2
Nfe2l3 Morc4 Slc6a3 Trak2 Skor1 Slc6a20a Igfbp5 Tle1 Gipc3 Atg9b Klhl14 P4htm Usp20 Sp9 Tmem198 Lhx3 Shisa6 Galnt17 Ube2q2 Iqsec2 Ace Pyy Krt18 Syne3 Wnt7a
Lmo2 Cd24a Six3 Prr23a1 Dst Rgl3 Wdr53 Slc12a5 Ndnf Plxnc1 Cacng5 Hoxb13 1700001O22Rik Mllt3 Snx24 Bdnf Bsx Pik3cd Metrnl Gabrb3 Cnppd1 Gm21738 Nab1 Nfasc Pfn4
Rcan2 Gda Greb1l Osbpl5 Nrcam Hoxc6 Asxl3 Dstyk Fndc5 Gata3os Rhobtb1 Nol3 Pwwp3b Cdkn2c Cux2 Lsm7 B3galnt1 Amdhd1 Rdm1 Adamts14 S1pr1 Clic4 Hmgn2 Gramd2b Wnt3a
Trpm6 Arhgef11 Serinc2 Adamts15 Serpine2 Vax1 Psd3 Elovl7 Slc9a3 Brap Kctd12 Trim7 Foxi3 Pde4d Bace2 Ppm1j Syt15 Duoxa2 Abhd15 Sstr4 Slc38a7 St8sia4 Npy2r Maff Pgbd5
Aak1 Eomes Hcfc2 Rerg Hoxb6 Plce1 Pacsin3 Aldh1a3 Msrb3 Kcnj11 Gm10719 Insc Prr16 Dscaml1 Elapor2 Fam234b 4930447C04Rik Kcna2 Adgrb3 Gabra4 Atp1a3 Rcor2 Aatk Mpdz Cspg5
Sema3d Chrna7 Xylt2 Gxylt1 Limk2 Gpx7 Sesn1 Ranbp9 Arsb Ryk Ptger3 Fhdc1 Ryr3 Ripply2 Acadl Klhdc1 Chrd Dapk1 Twnk Smox Prr23a2 Rtl4 Zfp618 Kcnq2 Ubtd2
Foxd2 Rgs6 Eeig2 Ppp2r5a Sv2b St8sia3 Arhgap10 Dusp22 Il1r1 Kcnj4 H60b Syt6 Hectd2 Tmem178b Col9a3 Akap9 Wscd2 Agbl3 Cep104 Rasef D930020B18Rik Kbtbd11 Cpne7 Frzb Lvrn
Pygo1 Zfp9 Adamtsl3 Hoxd1 Acot12 Liat1 Cldn7 Htr1d Zcrb1 Des Kcnk6 Sox6 Ank3 Gm20696 Epb41l3 Sim2 Coro2a Sidt2 Ptpn13 Htra4 Rnf144b Fbln5 Grm4 Lrrd1 Efhd1
Rgl1 Flt1 Ppp2r2c Lhx1 Shisal1 Slc35c1 Fgf5 Ttpa Cyp26a1 Jakmip1 Egr2 Prrt1 Cdk6 Prkcg Pik3c2b Pik3ip1 Nkain2 Ppp1r3e Asic1 Slco3a1 Gm10406 Kcnd2 Irf2 C2cd4a Slc5a1
Myc Speg Efna2 Gad1 Chsy3 Igfbpl1 Emx2 Ca8 Asap1 Khk Wipf3 Anks1b Tspan2 Rnf182 Stac Gfpt2 Doc2b Ptp4a3 Stx11 Prkce Emilin3 Trp53inp2 Wls Lrrc8c P2rx5
Rac1 Slc10a4-ps Negr1 Tmem121b Rnf103 Rhbg Ttc34 Pgk1 Slc49a3 Jph3 Aqp3 Cacna2d4 Kbtbd12 Plbd1 Ccz1 Insrr Sirpa Cacnb4 Cxcl16 Foxc2 Ccdc40 Zswim5 Gtf2f2 Als2cl Hhip
Hrh1 Ccin 6330409D20Rik Mal Mamld1 Cemip Pcdh18 Ppp1r3g Mtus1 Bend4 Necab1 Ccdc102a Isoc1 Rims1 Lrrc4c Hivep3 Chdh Sel1l3 Hmga2 Wnt16 Slc16a9 Tspan18 Spsb4 Tnnt3 Abcg4
Fbxl16 Pmvk Nrip3 Ring1 Qsox1 Cdh23 Lrrc20 Scnn1b Wnt9b Hes6 Bmi1 Efnb2 Igfbp4 Bcan Hsf4 D030025P21Rik Shank3 Plppr5 Nod1 Eef1d Gpr12 Foxl1 Ripk4 Cep112 Krt7
Sccpdh Sppl3 Ppp1r9b Dbn1 Acan Runx3 Msx3 Retreg2 Fbn1 Nin Hoxc8 Gak Kansl1l Sema5b Nxph2 Dpp10 Zfp853 Gpr3 8030441M13Rik B3gat2 Pom121l2 Kcns1 Arl10 Hoxa4 Spon1
Col4a2 Srd5a2 Sycp1 Tcea2 Ptges3l Ube2j1 Alpl Dab2ip Tdrp Pou2af3 Csf1 Prom1 Nkx1-1 Baiap2 Tox2 Clvs2 Ext2 Tmem235 Islr2 Il7 Sik2 Dnmt3b Calb2 Gas2l1 Chst13
Begain Prkar2b Mecom Npnt Jph1 Inf2 Xkr6 Hopx Raet1e Ltk Cilp2 Tal1 Fcmr Slc7a8 Pank2 Nell1 St6galnac5 Hoxd3 Gfra4 Sema6b Wnt10b Slc6a11 Phlda2 Sptan1 Mrap2
Slc18b1 Gm10645 Gas7 Kif12 Prickle4 Wee1 Chst9 Amz2 Plcl2 Smo Spsb1 Mlxipl Sync Whrn Adap1 Kcnd3 Fam110a Kcnt1 Mtnd6 Serpinb6a Ddit4l Klf11 Pde4b Lysmd2 Kcnk3
Selenov Cpm Chmp1a Sox17 Wnt7b Pitx1 Irf8 Cpxm1 Cmip Glra1 Col27a1 Alox15 Grb10 Lrrfip1 D430041D05Rik Sox7 Srsf9 Tti1 Ptpre Hcrtr1 Tdrd5 Prph H2-T5 Cacna2d1 S1pr5
Matn2 C1ql4 Tmem121 Tmem171 Tcirg1 Setbp1 Il17ra Elf4 Syt7 Fndc3c1 Gm3739 Frmd3 Tdrd6 Lsamp Plppr1 Megf11 Hs6st2 Pitx3 Tshz2 Grhl2 Wnt6 Eya1 Emilin2 Dgkz Elmod2
Itga8 Gm3411 Cdkn2a Taf5 Clcn4 Tbx2 Appl1 Sptbn1 Fkbp10 Runx2 Matn4 Wnt2 Eps8l2 Calb1 Col9a2 Irak3 Igdcc4 Lrp3 Prkg2 Mob2 Caly Gpr25 Zfp777 Abcb9 Mpp3
Lrba Rnf220 Apln Myrip Nfix Nkx3-1 Trim62 Atp6v0d1 Gata5 Ctxnd1 Ppp1r12c Slc38a1 Top6bl Pitpnm3 Ppl Lrrn2 Gon7 Ramp2 Dlx1 Zdhhc13 Rai1 Eif4g3 Acsl6 Btbd6 Sct
Htr1b Anxa2 Prrx2 Ccdc136 Epb41l4b Larp6 P3h1 Opcml Tex11 Dpy19l2 Ddhd1 Slc47a1 Ube2ql1 P3h2 Tent5a Kif1b Gyg1 Gabbr2 Id3 C2cd4c Plxna1 Irf5 Cgref1 Myl4 Col12a1
Rarres1 Pik3cb Efna3 Sox13 Lrrc10b Fibcd1 Sec14l2 Tpm2 Akap7 Sspn Vstm2l Spo11 Tpst2 Acap3 Dixdc1 Prag1 Tap2 Gprin1 Fam90a1b Bmpr1b Slc1a2 Zfp354b Cped1 Hmx3 Obsl1
Dnajc6 Hsd17b8 Npas2 Foxf2 St8sia2 Ica1l Lhpp Kcna1 Pusl1 Gad2 Ptpn22 Cadm3 Slc25a24 Mtmr10 Prkch Mlh1 Ica1 Gm9955 Zfp385b Draxin Sgk3 Tmem163 Cyp1b1 Grid2 Dmwd
Ccs Zfp612 Grin1 Zfp57 Edil3 Cckbr Gpr37 Gata3un Nrip1 Prrt3 Cnnm4 Clmp Fzd1 Lfng Man2c1 Gnat1 Plcl1 Klhdc8a Me1 Cxxc4 Elovl4 Ccn1 Slc13a5 Fgf13 Satb2
Cdh8 Dhrs13 Palld Mroh2a Foxp1 Arpp21 Chrm2 Thsd7b Hoxc9 Prr18 Kcnip3 Kcmf1 Septin5 Tbr1 Kcnc4 Hey2 Crhr2 Sos2 Tmem132e Ucp1 Gck Adam11 Wdr93 Nkain3 Eif5
Arhgap29 Tox Baiap2l2 Spata18 Ak4 Tspan12 Ccr10 Slc22a23 Hmgb3 Kcng3 Limch1 Gamt Gm29394 Hoxd4 Arnt2 Cd109 Foxp2 Mepce Alkal1 Klhl32 Wwc2 Dazap1 Lef1 Snap91 Grk4
Ino80d Hs3st5 Sec63 Bhlhe23 Bok Gsn Coq3 Rbfox3 Hdgfl3 Cyth2 L3mbtl3 Plcd1 Esco1 Plekhh3 Lats2 Pkp3 Nrg4 Tcfl5 Acad11 Zdhhc23 Il13ra1 Pid1 Trim58 Entrep2 Slc5a8
Adrb2 Arhgap20 Gp1bb Kif19a Otub2 Bcl2 Satb1 Hoxa9 Pkdrej Dennd5b Usp31 Cacna1d Dock3 Arhgef16 Hpse Impdh1 Tmem196 Pop5 Sema6d Myo15a Ppp1r3c Sgpp2 C1qtnf4 Tob1 Dlg5
Sh3pxd2b Tmem243 Dll1 Rbm47 Zhx1 Rab11fip4 Sys1 Rasgrf2 Rnpepl1 Snn Bola2 Zfpm2 Rragd Pde11a Il12rb2 Pear1 Nptx1 P2ry2 Rab3ip Snrk Hapln2 Egflam Atxn7l1 Cfap298 Tgfbi
Boll Plekhg5 Hipk2 Tbx1 Tmem268 Gprc5c Dcaf5 Ostm1 Hoxd13 Nkx2-1 Htra1 Tert Nphs2 Oxr1 Afap1l1 Trp53i13 Itga4 Phyhip Fgf2 Dact1 Arfgef3 Rims2 Timm8a2 Evx2 Slc1a1
Mrnip Ildr2 Lingo2 Shank1 Cnih3 Hmx2 Thsd7a Nr2c1 Gm10717 Csmd3 Ankrd61 Ttc14 Barhl2 Popdc1 Sowahc Shisal2a Pknox2 Nlgn1 Add3 Pkdcc Pdia5 Camk2d Epha3 Capn2 Ano4
Rbm24 Wnk2 Cpxm2 Cyhr1 Arpc5 P2ry6 Slc7a2 Brsk2 Arhgap31 Galnt3 Ip6k1 Podn 1700020L13Rik Tsnax Esr1 Mms19 Slc35d3 Ric3 Fam117a Sdccag8 Kctd15 Mmp23 Herc3 Fam3c Tmem178
Fbxo39 Pkib Ache Lhx6 Tgfa Mboat1 Dipk1c St6gal2 Rassf2 Me3 Hoxb1 Rarb Rufy3 Pdlim2 Prkaa1 Optc Cntln Dlx6 Slc35f3 Fndc4 Alas1 Slc24a4 Hivep2 Ptprz1 Dvl1
Gpr176 Ccdc122 Dysf Syde2 Dusp2 Pgf Cd244a Vipr1 Ntn4 Rasl10b Sarm1 Adra1d Rcsd1 Fli1 Mgll Tspan33 Marchf10 Minar1 Itsn1 Elmod1 Fosl2 Zfp703 Siah2 Phospho1 Pth1r
Relt Gsdmd Gng4 Gm5475 Slit2 Atoh7 Wnt3 Shroom3 Mctp1 Cep85l Tns1 Irx4 Ptpdc1 Ephx4 Steap3 Celf2 Epo Cd276 Gm27029 Ccdc38 Helt Barhl1 Duxf4 Dll3 Slc7a10
Prickle1 Bahcc1 Pcdh15 Grem2 Nt5c2 Nr2c2 Galr1 Cplx1 Cpne5 Sobp Cacna1i Cbfa2t3 Adamts9 Med8 Wnt5b Map3k8 Bhlhe41 Pcdh11x Ppm1e Adamts19 Mdga2 Xpa Tpm1 Snx16 Cbs
Gm17535 Wnt1 Sgms1 Gem Cav1 T Il17rb Kcnj8 Adra2b Slc17a7 Lrmda Popdc3 Alkal2 Fxyd5 Gdpd1 Mdfi Ybx2 Tle3 Lysmd3 Zfp827 Strip2 Fgf8 Bcl11a Bmal2 Ctnnd2
Trpv4 Hip1 Six1 Slc40a1 4933428G20Rik Otop1 Jade1 Tmem74b Mtnd1 Bmper Vwa5b2 Gabrb1 1810010H24Rik Rgs10 Dpp4 Ankrd6 Itln1 Hrh2 Cxcl14 Acvrl1 Maneal Gja3 Amfr Tssk3 Cadps2
Tgfbrap1 Lrrc73 Adgrg6 Gsg1l Fsd1l Gbx1 Hcrtr2 Cspg4 Hoxa11 Slc26a8 Adcy9 Kcnmb4 Btg3 Prune2 Nfrkb Cldn1 Plekha5 Plekhg1 Lrrk1 Grina Kcns3 Cbln2 Prkag3 Chst15 Rln3
Gjb2 Rab23 Mfsd2a Purg Grem1 Pcdh1 Urgcp Adgrb1 Ccna1 Gscdt Plekhh1 Prrt1b Tmie Myo5b Prkd3 Plpp5 Igf2bp2 Marchf4 Phldb2 Hr Hpgd Gm10306 Shisa3 Gabra5 Spata2l
St8sia1 Pced1b Pcdh17 Fam131c Ntrk1 Cdh11 Tle2 Bnc1 Gnao1 Tbx20 Hmg20a Sema5a H2-Q4 Tgfbr1 Acsf2 Stc2 Ktn1 Nrxn1 Pomgnt2 Tmem266 Gm12830 Rsrc1 Dlgap3 Phf2 Myrf
Hagh Fras1 Lrrc4b Hand1 Sptbn4 Btbd7 Acvr1 Zswim6 Frrs1l Sema3c Fgf9 Psd2 Myzap Erich2 Foxa2 Adarb1 Adgra2 Nuak1 Tm9sf3 Trim67 Ank Nalf1 Gm11168 Mast4 Stxbp5
Capn10 Tm2d2 Alg11 Npffr2 Lemd1 Rab20 Ncf1 Slc36a4 Crocc Yaf2 Ncald Msc Wscd1 Cgnl1 Primpol Hes5 Vcan Zbtb10 Patj Lancl3 Rab11fip1 Tmem108 Acer2 Tmem62 Cx3cl1
Cdx1 Dchs2 Gjd2 Phf21b Pag1 Fbxl7 Ajap1 Gpr68 Kcnn2 Zc3h12c Alcam Kif17 L3mbtl4 Acaca Klhl15 Slc16a14 Rreb1 Dlk1 Stxbp6 Lrrc41 Pcsk5 Pigz Gdf6 Rrp7a Flrt2
Ago4 Ssx2ip Lonrf3 Trpc6 Gpr27 Rfx6 Tdrd1 Lacc1 Cacna1c Phf19 Usp49 Plk5 Prkcz Pitpnm2 Sdk1 Olfml2b Degs2 Gpr83 Dbndd2 Fads3 Cux1 Nr1h2 Kcnk15 Zfp362 Adamts1
Chadl Usp16 Trpc5 Ebf1 Epb41l1 Vgll2 Zfhx4 Barx2 Dab1 Lrp8 Kcnc2 Pcdh9 Dock8 Rusf1 Gm5089 Tbx15 Amer3 Pde4a Jmjd1c Txndc16 Syt16 Rgs7 Cdkl1 Axin2 Grin2a
Bmp1 A530084C06Rik Pcdh7 Fam174b Camk4 Ccdc107 Iffo1 Slc35f4 Ntn1 Mrc2 Piezo2 Jhy Rhoq Cntn4 Adcy5 Htr4 Tspoap1 Phf24 Nfatc2 Edc4 Syt13 Fndc3a Drd4 Syndig1l Zfhx3
Nipal4 Slitrk3 Ptpn21 Syt2 Lypd6b Ttbk1 Lpl Apba2 Sfmbt1 Nim1k Slc27a2 Magi2 Nr5a1 Eif4e3 Tmem135 5730596B20Rik Htr5a Rasl10a Cited1 Ighv1-67 Tex10 Fam78a Hmx1 Kcnj3 Sez6l
B4galnt2 Mtch1 Ccser1 Ism1 Fbxl8 Pard6g Gm10722 Itgb3 Art3 Lingo3 Chchd6 Tulp1 Exph5 Plcb2 Tomm20l Prss50 Grid1 Nrsn1 Gm43517 Vit Trp73 Coro2b Foxj2 Crip1 Nrbp2
Garem2 Epha7 Cacna1h Hlf Obi1 Mtnd2 Ism2 Serf1 Disp3 Slc50a1 Lrrn1 Stim2 Dmgdh Rap1gap2 Sidt1 Insm1 Rasgrf1 Dnase2a Lbx2 Psen1 Slc38a3 Trhde Osmr Kcnip1 Gfra3
Tafa4 Smpd3 Cryzl1 Nrg3 Fbrsl1 Coro6 Tbx5 Zar1 Fry Tafa3 Nr2f6 Sorcs1 Dmrtb1 Tmem151a Syt10 Caln1 Gm10720 Adra1a Grik3 Fgfrl1 Lrrtm1 Fads6 Cyth1 Gatm Fbxw4
Gprin3 Tusc1 Mkx Snx33 Pcsk2 Csmd1 Furin Tafa5 A230052G05Rik Frmpd1 Mia2 Hpca Slc43a1 Gsto1 Rnf207 Hrk Gcnt4 Syngr3 Pex5l Glp1r Esrrg Snx31 Mmp28 Pdcd5 Sim1
Jak2 Smarcc2 Camk2b Adgrg2 Myocd Oprd1 Tenm2 Lrrc38 Mvb12b Pld1 Zfp277 Nectin1 Sfrp1 Ankrd60 Ifitm10 Cxcl5 Cdh2 Slc44a5 Vwa2 Rin3 Pcdhga4 Ankrd13b Clec2l Esrrb Kdm2b
Actg1 Mcmdc2 Pakap Stk39 Tada2b Asic2 Plppr4 Celf4 Fgfr3 Dis3l Zfyve28 Pde1b Abhd5 Cdh4 Igf1 Rad54l Slc13a3 Adam22 Htr6 Tmem9b Tnfrsf11a Cuedc1 Casr Plaat1 Sav1
Trim14 Nol4l Brinp2 Foxb1 Lpcat2 Tox3 Hdac7 Ryr2 Lhx4 Cdh13 Snx21 Irak2 Cdh22 Ntrk3 Col19a1 Hoxd10 Hid1 Coxfa4l3 Cdc20b Taf7l2 Rgs20 Lhx9 Sgms2 Cyp1a1 Gpr63
Espn Smarcd3 Pak6 Adcyap1r1 Daam2 Ppp1r26 Foxc1 Arhgef10l Cxcl12 Bola3 Fam171b Adam33 Ppp1r36 Ankrd34b Gm9945 Itga9 Gbx2 Pbx3 Cav2 Pkig Ltbp2 Prokr1 Med12l Pals2 Ahcyl1
Crlf1 Mapk8ip1 Cenpv Ahrr Slc25a44 Slco5a1 Zhx2 Cracr2b Mnx1 Tub Ffar4 Mcub Trank1 Arhgef40 Rad51ap2 Plek2 Sema3f Arhgap36 Foxl2 Rbm20 Klf15 Efna5 Sp5 Glrb Pkn1
Hcn4 Wrn Ca4 Ndrg1 Samd14 Rasgef1c Zhx3 Igdcc3 Ghsr Mtnr1b Abhd3 Wnt5a Neto1 Prex1 Rcor1 Lyrm9 Cacng4 Rapgef4 Cnr1 Parp8 Kcnc1 Atp2b2 Lcp1 Atp11a Nwd2
Mn1 Vipr2 Padi4 Runx1t1 Pla2g4e Nap1l5 Nr3c2 Tmeff1 Mcur1 Cyp2r1 Egfem1 Nlgn2 Vangl1 Clstn2 Gm9922 Frs3 Cpe Nsmaf Prss12 Bach2 Sox8 Col4a1 Mgat4a Chd7 Dffb
Mfsd6 Orai3 Cadm2 Aldh1a2 Rasgrp2 Htr7 Nalf2 Asap2 Pcdha11 Nkx2-3 Rgma Myo18a Kcnma1 Ccnd2 Llgl2 Itgb1bp1 Sema3a Tmem275 Trabd2b Akain1 Mcidas Aph1c Stx17 Cltb Tmem91
Tmem54 Rhcg Ahnak Cep350 Fstl4 Efemp1 Slit1 Cobll1 Fmnl1 Filip1l C1qtnf2 Nkd1 Nos1 Slco2a1 Frmpd4 Ldlrad4 Pik3c2a Tspan15 Ncs1 Grsf1 Zfp800 Il20ra Nipal2 Ankrd13d Lrrk2
Smyd2 Tlx2 Slx1b Fstl1 Plagl1 Samd4 Ikzf3 Zfp488 Map7 Bicdl1 Dcaf10 Matk Rilpl2 Mad2l2 Mcc Dux Adamts5 Eya4 Sox30 Gpc5 Tbc1d1 Gm3625 Irx1 Tsc22d2 Grin3a
Clcf1 Kbtbd7 Pitx2 Frmd4a Nrgn Nmu Brd10 Gng10 Bmp8a B3galt5 Plch2 Zfp467 Slc4a4 Scarf2 Slc25a42 Oxsm Pcdhac1 Peg12 Ksr1 Qrfpr Zfp664 Onecut2 Prkag2 Sik3 Tmcc2
Eef2k St8sia6 Cracd Pnliprp2 Gabrd Cpsf1 Ca10 Arhgef5 Abca5 Hoxa7 Shroom1 Sstr2 Scmh1 Htr2c Pdgfa Reln Gpc4 Sack1b Ero1a Lrp1b Hnf1b Tbc1d14 Skap1 Gm10308 Ppara
Adora1 Rnf128 Astn1 Rassf1 Adad1 Prdm12 Pcdh10 Ppp1r1b Fbxo41 Mrpl48 Npy Gipc2 Lgals3 Bltp3a Esrp2 Duox2 Aig1 Pax5 Faxc Themis2 Anks6 Ripor2 Fezf2 Robo2 Hs6st3
Ch25h Esam Sgsm1 Stard13 CK137956 Col26a1 Stk33 Fancc Gpatch11 Kcna4 Plxdc1 Nos1ap Ptpn18 Edaradd Glis3 Rtn4rl1 Slc9a2 Rtl5 Wipf1 4930404H24Rik Glcci1 Sez6 Pon2 Tuba8 Pam
Paip1 Isl2 Pacsin1 Mlkl Ap5b1 Ptpn14 Alox5 Acp7 Galnt18 Kcns2 Cdx2 Rab38 Tmem59l Man2a2 Card10 Pcdha3 Shank2 Arhgef4 Nmnat2 Lonrf2 Iqsec3 Serp2 Prkar2a A930004D18Rik Atp6v1c2
Synpo Sh2b3 Nmi Colec12 Lpin2 Atp8a1 Susd3 Mgat4b Entpd3 Zdhhc2 Chrdl1 Tcf24 Nr4a3 Slitrk4 Homer2 Rasgef1b Areg Nfam1 Gpcpd1 She Cpeb2 Crhr1 Clint1 Ptpru Ano1
Ubash3b Fgd5 Myo15b Tgfb2 Kif21a 3110082J24Rik Tmem44 Spock1 Cdk8 Nr2f2 Pcnx2 Macir Insm2 Bag5 Adam12 Cap2 Srsf12 Zscan2 Nae1 Tent4a Creld1 Epha6 Ngb Gjb6 Hipk3
Crmp1 Snx25 Fgf10 Cerkl Mid2 Atg16l2 Scube2

Transcription factor: Mtf2 (metal response element binding transcription factor 2)
